Heart Development
Homo sapiens, miEAA, TAM Function precursor

microRNAs (11):
hsa-mir-1-1, hsa-mir-1-2, hsa-mir-133a-1, hsa-mir-133a-2, hsa-mir-133b, hsa-mir-208a, hsa-mir-208b, hsa-mir-21, hsa-mir-27b, hsa-mir-499a, hsa-mir-499b
